# RTP4

Organism: Homo sapiens
Source: miEAA, miRTarBase mature

microRNAs (16):
hsa-miR-1-5p, hsa-miR-30a-3p, hsa-miR-30d-3p, hsa-miR-30e-3p, hsa-miR-330-3p, hsa-miR-3942-3p, hsa-miR-4257, hsa-miR-452-5p, hsa-miR-4676-3p, hsa-miR-4714-3p, hsa-miR-485-3p, hsa-miR-539-3p, hsa-miR-676-5p, hsa-miR-6835-3p, hsa-miR-6847-5p, hsa-miR-892c-3p
